Set: polyps
Species: Homo sapiens
Database: Enrichr library DisGeNET
Set type: genes associated with a disease
Resource: https://www.disgenet.org

Genes (284):
TFF2, PAK1, IGF1, ERV3-1, HSP90AA1, PRDX2, RAG2, WIF1, LGR5, RPL29, EGR1, SEPTIN9, OLIG2, MRC1, CDKN2B, AICDA, HMGA1, G6PD, TLR2, DTX1, BMPR1A, ELP3, LPAR2, CASP1, PRDM5,
TFPI, HBEGF, SLC25A21, MMP9, MUC5B, ERCC5, CTNNB1, SFRP4, SMAD9, WNT2, CDX2, MMP2, HUNK, FGFR4, STK11, CD40, CXCR4, MGMT, PYCARD, GUCA2B, SMAD2, LGALS1, IL1B, TLR1, EVA1C,
MTHFR, GREM1, JUN, GAST, BRAF, MIR150, EDNRA, SEMA3A, CEACAM1, CRLF2, DLD, WNK1, PDX1, TFF3, CALR, IGFBP3, DNMT3L, TIPARP, AURKB, MT-CO2, JAG1, POSTN, CEACAM7, SSTR4, CSF2,
E2F1, ABI1, TLR3, CYP19A1, IL21, CBR1, ORAI1, TWIST1, PLA2G1B, INS, ERCC2, NME1, ENG, XRCC1, HMOX1, KIT, MBTPS1, IL10, SFRP2, CXCR6, YWHAZ, CDX1, PLA2G2A, C3, CFTR,
ALX4, MKI67, MUC17, TNF, EIF3A, HDAC1, CCL24, GLP2R, SLC22A1, TP53, PTGDS, SCGB2A2, ILK, KCNH2, TLR7, NEDD9, STAT3, TRAF3IP2, SEMA3F, MIR31, LRPAP1, ROPN1L, VIM, ANXA10, DEFA5,
CCND1, TNFSF13, PSG2, IL6, VDR, ACKR3, HNF4A, MUTYH, CBLIF, APP, MMP7, RELA, MUC8, CDKN1A, SCGB1A1, CEACAM3, ESR1, TGFB1, TFF1, MLH1, IL4, DNMT3B, ZEB1, FMO3, MUC2,
MSH3, SOX2, SLC22A3, HTT, CALB2, GPR42, SIRT1, ERBB2, SCN7A, FAP, NAT2, SPP1, ALDH2, PPM1L, PTGIS, IL22, OGG1, SOCS2, SMAD4, MIB1, NOS2, PLA2G10, POU2F1, PLB1, MIR182,
SYT1, BRS3, PTGER3, MUC6, KNG1, PTEN, ADRA2B, HGD, ALOX15, CD34, FZD10, CKB, CDKN2A, IGFBP7, DCLK1, FIP1L1, HPP1, IL13, TRIM21, ASPM, TAC1, WNT5A, MUC1, EGFR, NBAS,
ERVK-20, TYMS, ADH1C, POU5F1, HIC1, PIK3CA, VSIG1, PTGS2, SOCS1, ERVW-1, COL3A1, CYP1A2, MAPK3, ELAVL1, IHH, EGF, MIR21, ADRA1A, ERVK-18, EZH2, PARP1, TMPRSS15, HLA-G, MSH2, HPGD,
SOX9, ASIP, MUC5AC, AHR, PRKN, NRAS, MIR34A, RUNX3, PPARD, CDK4, GORASP1, MSH6, PDGFRA, NAT1, ASPA, SNAI1, GNAS, AAAS, SHH, MIR155, TRPM7, CDH1, PDCD4, MDM2, NOD2,
IL17C, HDAC2, HFE, VCAM1, SPHK1, ODC1, COL11A1, RNF43, NAGLU, ATG5, ADCY10, ALOX5, SLC22A4, TLR9, LTB4R, THBS1, SLC26A3, APC, PAEP, LCN2, PPARG, NR1H4, NT5C2, BPIFA1, IL17A,
IL5, PER2, CEACAM5, MTOR, SLC12A9, AURKA, KRAS, EIF4E, DRD2
